posterior lateral line primordium
Danio rerio, ZFIN single-gene phenotypes, by affected structure or process

A migrating group of cells originating from the posterior lateral line placode.  The primordium deposits seven to nine neuromasts and interneuromasts between them during its posterior migration to the tail.

Identifier: ZFA:0001157
Synonyms: posterior lateral line primordia
Parent terms: is a anatomical entity; is a lateral line primordium; part of posterior lateral line system
Aspect: zebrafish anatomy

Genes whose perturbation gives this phenotype (41):
- yap1 (Yes1 associated transcriptional regulator): (has fewer parts of type cell) zf551Tg + MO2-yap1 ZDB-PUB-180227-6; (has fewer parts of type posterior lateral line primordium cell) yap1<fu47/fu47>; zf106Tg ZDB-PUB-150904-4; (has fewer parts of type posterior lateral line primordium cell) yap1<fu48/fu48>; zf106Tg ZDB-PUB-150904-4; 1 more
- cd9b (CD9 molecule b): (shape) zf106Tg + MO1-cd9b ZDB-PUB-101222-2; (organization quality) zf106Tg + MO1-cd9b ZDB-PUB-101222-2
- amotl2a (angiomotin like 2a): (posterior lateral line neuromast primordium migration decreased speed) amotl2a<fu46/fu46>; zf106Tg ZDB-PUB-150904-4; (posterior region has extra parts of type posterior lateral line primordium cell) amotl2a<fu46/fu46>; zf106Tg ZDB-PUB-150904-4; (increased distribution) amotl2a<fu46/fu46>; zf106Tg ZDB-PUB-150904-4; 7 more
- il17rd (interleukin 17 receptor D): (protoneuromast morphology) WT + MO1-il17rd ZDB-PUB-081114-13
- esr1 (estrogen receptor 1): (physical object quality) WT + MO1-esr1 ZDB-PUB-100330-10; (decreased speed) ump1Tg; zf106Tg + MO1-esr1 ZDB-PUB-100330-10; (mislocalised) ump1Tg; zf106Tg + MO1-esr1 ZDB-PUB-100330-10
- shtn1 (shootin 1): (cell migration decreased rate) shtn1<ni101/ni101>; nksaigff213aGt; nkuasgfp1aTg ZDB-PUB-190823-4
- cxcl12a (C-X-C motif chemokine ligand 12a): (physical object quality) WT + MO2-cxcl12a ZDB-PUB-100330-10; (central region mislocalised) zf106Tg + MO4-cxcl12a ZDB-PUB-180628-3; (absent) zf106Tg + MO4-cxcl12a ZDB-PUB-180628-3; 7 more
- kremen1 (kringle containing transmembrane protein 1): (cell death increased process quality) kremen1<nl10/nl10>; zf106Tg ZDB-PUB-140720-5; (cell population proliferation decreased process quality) kremen1<nl10/nl10>; zf106Tg ZDB-PUB-140720-5
- hdac3 (histone deacetylase 3): (cell population proliferation decreased process quality) WT + MO1-hdac3 ZDB-PUB-150924-6; (apoptotic process increased occurrence) WT + MO1-hdac3 ZDB-PUB-150924-6; (absent) WT + MO1-hdac3 ZDB-PUB-150924-6; 4 more
- atoh1a (atonal bHLH transcription factor 1a): (decreased amount) sk90Tg + MO4-atoh1a ZDB-PUB-180821-3
- apc (APC regulator of WNT signaling pathway): (increased distribution) apc<hu745/hu745> ZDB-PUB-160713-12; (decreased distribution) apc<hu745/hu745> ZDB-PUB-160713-12; (spatial pattern) apc<hu745/hu745> ZDB-PUB-160713-12; 1 more
- phf8 (PHD finger protein 8): (decreased distribution) WT + MO1-phf8 ZDB-PUB-201218-4; (increased distribution) WT + MO1-phf8 ZDB-PUB-201218-4
- ackr3b (atypical chemokine receptor 3b): (split) zf106Tg + MO6-ackr3b ZDB-PUB-100702-1; (shape) zf106Tg + MO6-ackr3b ZDB-PUB-100702-1; (posterior lateral line development decreased process quality) zf106Tg + MO6-ackr3b ZDB-PUB-180628-3; 3 more
- prpf4 (pre-mRNA splicing tri-snRNP complex factor PRPF4): (decreased amount) prpf4<tsu243Tg/tsu243Tg> ZDB-PUB-180904-3; (apoptotic process increased occurrence) prpf4<tsu243Tg/tsu243Tg> ZDB-PUB-180904-3; (increased amount) prpf4<tsu243Tg/tsu243Tg> ZDB-PUB-180904-3; 2 more
- lef1 (lymphoid enhancer binding factor 1): (self-renewal) lef1<u767/u767>; zf106Tg ZDB-PUB-111007-2; (cell population proliferation decreased process quality) zf106Tg + MO3-lef1 + MO4-tp53 ZDB-PUB-130605-7; (cell division decreased process quality) zf106Tg + MO3-lef1 + MO4-tp53 ZDB-PUB-130605-7; 1 more
- prnprs3 (prion protein, related sequence 3): (disorganized) prnprs3<ua5001/ua5001> (AB) ZDB-PUB-141202-5; (circular) ba4Tg + MO4-tp53 + MO5-prnprs3 ZDB-PUB-141202-5; (circular) ba4Tg + MO5-prnprs3 ZDB-PUB-141202-5; 4 more
- itchb (itchy E3 ubiquitin protein ligase b): (disorganized) zf106Tg + MO2-itchb + MO4-tp53 ZDB-PUB-141105-1
- meox1 (mesenchyme homeobox 1): (misrouted) meox1<tm26/tm26> ZDB-PUB-070212-14
- ngfrb (nerve growth factor receptor b): (decreased size) WT + MO1-ngfrb ZDB-PUB-140321-56; (decreased size) zf106Tg + MO1-ngfrb ZDB-PUB-140321-56; (lacks parts or has fewer parts of type protoneuromast) zf106Tg + MO1-ngfrb ZDB-PUB-140321-56; 1 more
- lpar2b (lysophosphatidic acid receptor 2b): (absent) AB + MO2-lpar2b ZDB-PUB-180227-6; (decreased size) zf106Tg + MO2-lpar2b ZDB-PUB-180227-6; (decreased amount) AB + MO2-lpar2b ZDB-PUB-180227-6; 5 more
- hoxb8a (homeobox B8a): (cell population proliferation decreased process quality) zf106Tg + MO2-hoxb8a ZDB-PUB-131105-7; (posterior-most region has fewer parts of type cell) zf106Tg + MO2-hoxb8a ZDB-PUB-131105-7
- rspo3 (R-spondin 3): (cell population proliferation decreased process quality) zf106Tg + MO3-rspo3 + MO4-tp53 ZDB-PUB-130605-7; (cell division decreased process quality) zf106Tg + MO3-rspo3 + MO4-tp53 ZDB-PUB-130605-7
- smpx (small muscle protein X-linked): (morphology) WT + MO1-smpx ZDB-PUB-240404-17; (decreased size) WT + MO1-smpx ZDB-PUB-240404-17; (morphology) zf106Tg + CRISPR5-smpx + CRISPR6-smpx + CRISPR7-smpx ZDB-PUB-240404-17; 1 more
- canx (calnexin): (apoptotic process increased occurrence) zf106Tg + MO1-canx ZDB-PUB-130805-24; (cell population proliferation decreased occurrence) zf106Tg + MO1-canx ZDB-PUB-130805-24; (neuromast decreased amount) zf106Tg + MO1-canx ZDB-PUB-130805-24
- insm1a (INSM transcriptional repressor 1a): (cell population proliferation disrupted) s356tTg + MO4-tp53 + MO5-insm1a ZDB-PUB-170822-6; (morphology) s356tTg + MO4-tp53 + MO5-insm1a ZDB-PUB-170822-6; (decreased size) s356tTg + MO4-tp53 + MO5-insm1a ZDB-PUB-170822-6; 4 more
- sema3d (sema domain, immunoglobulin domain (Ig), short basic domain, secreted, (semaphorin) 3D): (malformed) zf106Tg + MO2-sema3d ZDB-PUB-161102-8
- f11r.1 (F11 receptor, tandem duplicate 1): (shape) zf106Tg + MO1-f11r.1 ZDB-PUB-101222-2; (organization quality) zf106Tg + MO1-f11r.1 ZDB-PUB-101222-2
- wnk1b (WNK lysine deficient protein kinase 1b): (decreased area) zf106Tg + MO1-wnk1b ZDB-PUB-130118-5; (decreased area) zf106Tg + MO3-wnk1b ZDB-PUB-130118-5; (decreased area) zf106Tg + MO2-wnk1b ZDB-PUB-130118-5
- mib1 (MIB E3 ubiquitin protein ligase 1): (cell decreased amount) mib1<ta52b/ta52b> ZDB-PUB-111114-12
- anos1a (anosmin 1a): (crescent-shaped) zf106Tg + MO2-anos1a ZDB-PUB-080701-1; (circular) zf106Tg + MO2-anos1a ZDB-PUB-080701-1
- ret (ret proto-oncogene receptor tyrosine kinase): (neuron projection absent) zf106Tg; zf148Tg + MO2-ret ZDB-PUB-101027-47; (neuron projection absent) rw0130aTg; ump1Tg + MO2-ret ZDB-PUB-101027-47
- cgnb (cingulin b): (cell population proliferation decreased occurrence) AB + MO1-cgnb ZDB-PUB-220524-5
- ildr1b (immunoglobulin like domain containing receptor 1b): (disorganized) zf551Tg + MO1-ildr1b ZDB-PUB-140706-15; (structure) zf551Tg + MO1-ildr1b ZDB-PUB-140706-15
- tnfrsf19 (tumor necrosis factor receptor superfamily, member 19): (lacks parts or has fewer parts of type protoneuromast) zf106Tg + MO3-tnfrsf19 ZDB-PUB-140321-56; (decreased size) WT + MO3-tnfrsf19 ZDB-PUB-140321-56; (decreased size) zf106Tg + MO3-tnfrsf19 ZDB-PUB-140321-56; 1 more
- cxcr4b (C-X-C motif chemokine receptor 4b): (actin filament bundle organization process quality) ui2Tg; zf106Tg + MO4-tp53 + MO7-cxcr4b ZDB-PUB-131204-3; (physical object quality) cxcr4b<t26035/t26035> ZDB-PUB-100330-10
- gpc4 (glypican 4): (mislocalised anteriorly) gpc4<fr6/fr6>; zf106Tg ZDB-PUB-160920-9; (mislocalised dorsally) gpc4<fr6/fr6>; zf106Tg ZDB-PUB-160920-9; (mislocalised) gpc4<fr6/fr6>; zf106Tg ZDB-PUB-160920-9; 4 more
- cldn7b (claudin 7b): (decreased amount) cldn7b<ihb255Gt/+> (AB) ZDB-PUB-170824-4; (absent) cldn7b<ihb255Gt/ihb255Gt> (AB) ZDB-PUB-170824-4
- eya1 (EYA transcriptional coactivator and phosphatase 1): (apoptotic) eya1<tm90b/tm90b> ZDB-PUB-041202-4
- fbxo5 (F-box protein 5): (mislocalised) fbxo5<x1/x1> ZDB-PUB-130514-1; (decreased size) fbxo5<x1/x1> ZDB-PUB-130514-1
- ext2 (exostosin glycosyltransferase 2): (morphology) ext2<to79c/to79c>; zf106Tg ZDB-PUB-160713-12; (has extra parts of type posterior lateral line primordium filopodium) ext2<to79c/to79c>; zf106Tg ZDB-PUB-160713-12
- snai1b (snail family zinc finger 1b): (posterior region decreased amount) zf106Tg + MO1-snai1b ZDB-PUB-180628-3; (central region increased amount) zf106Tg + MO1-snai1b ZDB-PUB-180628-3; (anterior region mislocalised) zf106Tg + MO1-snai1b ZDB-PUB-180628-3; 12 more
